# HDX (highly divergent homeobox)

Organism: Homo sapiens
Source: ChEA3 tissue library, circulatory
Content: genes co-expressed with the factor in samples of this tissue

Co-expressed genes (300):
GALNT8, TYR, CTB-95D12.1, RPL21P33, RPS6P25, LIPT1, TAF1A, IDNK, COIL, RP11-846F4.6, MRPS31, TAF1B, MRPL1, RDH8, BTF3P6, BMS1P15, TRMT10C, RP11-195B21.3, ST13P11, GRM5, AP1B1P1, ZFP1, GLRXP3, AC073063.10, RP3-406A7.3,
RPL21P111, RP11-1166P10.6, RPL12P37, RBMS2P1, RP11-90E9.1, AC011043.2, AC011841.1, GNG5B, RP11-546B8.5, DENND10P1, AF196972.4, MRPL30P1, SINHCAFP1, VPS26AP1, SEPTIN7P5, RP11-156F23.2, SEPTIN7P4, RP11-80H18.3, RP11-318A15.7, YTHDF2P1, KRT18P37, MYL6P3, WTAPP1, LDHBP2, AC097523.1,
UTP11, GLRX3P2, SNX6P1, DNAAF4, SPCS2P3, RP11-196I18.3, RP11-477G18.2, ATP5MGP3, HSP90AB6P, RP11-213G2.5, RPL7P56, RPL15P2, CFL1P6, LRRC37A11P, RP11-83M16.3, AP000654.5, PKD1L3, KRT18P7, OSTCP2, NELL1, SHLD2P3, EXOSC8, RP13-926M18.1, RP11-560B16.5, RP11-134K13.2,
RP11-407P15.1, ST13P12, RP4-725G10.3, HMGB1P26, MAGOH3P, C16orf82, HS6ST2, CTC-512J14.5, AD000091.3, AC092573.2, LILRP1, HAUS1P2, NANOGNB, RP11-84C10.1, RP11-744K17.8, YWHAZP5, ST13P5, AC108039.1, RPL21P110, RPL3P12, ERHP1, RP11-1072C15.1, RP1-309K20.6, C14orf39, TRIM60P14,
RP11-278C7.1, SDAD1P2, USP8P1, RP11-400K9.2, SLC25A5P5, DCAF13P1, ATP6V0E1P2, RBISP1, RP11-6B6.3, RP11-163G10.2, RP11-77G22.2, USP9YP4, RP11-1084J3.1, CD46P1, HNRNPDLP2, RP11-534L20.4, RPL21P71, RPL7P24, PSMC1P11, RNASEH1P2, RP11-42O15.2, MED15P7, ABCD1P2, HMGB1P42, RP3-455H14.1,
NDUFAF4P2, TUBBP2, IGHV3-16, ANXA2P2, PRSS55, NLRP13, CTB-1144G6.5, RP11-417L14.1, RP11-760D2.7, SUCLA2P1, UBE2NP1, SLFN12, RPS3AP32, DNAJA1P1, RP11-142C4.4, XRCC6P5, SERPINB5, RPL21P134, THAP12P5, RPL23AP29, GYG1P3, RP11-152C15.1, DSG4, OR4F5, SEPTIN14P1,
RP11-812E19.5, THAP9, MTND2P31, GLULP6, MED28P8, AC009263.2, RP11-760D2.13, CTD-2158P22.4, HSPA8P7, SDAD1P3, RP11-429P7.1, HMGB1P48, RPS7P13, OR4F4, AP000275.64, AP000593.5, RP11-170L3.7, HNRNPA1P73, RP11-321L2.3, RP5-837M10.1, RP11-486M3.2, ARL2BPP6, SEPTIN14P24, OR11K2P, COX6A1P3,
AC011998.2, RP11-651P23.2, RP11-359P18.1, HMGN2P19, C4orf50, SPAG11A, RP11-552J9.9, RP11-382J24.2, OR5AZ1P, FDPSP3, DAMA-236L13.20, FDPSP1, XXBAC-BPGBPG24O18.1, RP11-665C16.1, CTC-523E23.10, RP11-101E3.5, OR4F17, FABP5P2, HMGN2P6, HYAL4, NPM1P37, CTC-454I21.3, TPTE, SUMO2P20, VDAC1P11,
SLC12A3, CELA3A, OXT, NPM1P28, RP11-447H19.1, SLC6A2, PSMD8P1, RPS15AP12, OSTCP6, EEF1GP4, RP11-382N13.3, PSMD12P1, RP3-522P13.1, RPS3AP14, FANCM, H2AZP3, HNRNPA1P32, DUTP1, NPM1P31, RP11-500M8.6, AC064850.4, KIF4B, SUMO1P4, SETP2, KBTBD3,
RP5-878I13.1, AC073465.1, RPL17P43, PSAT1P1, AKAP17BP, TUBAP4, EIF4EP5, RPLP0P7, RPF2P1, RP11-144O23.8, CYP51A1P1, RHOQP2, TBC1D26, CNOT7P1, RP11-204K16.1, RPL7P22, HNRNPA1P58, SLC25A5P8, CCT5P1, RP11-632K20.2, PAICSP3, RPS7P5, GYG1P1, RPL23AP85, RP11-809H16.3,
RP11-384C12.1, RP11-448N11.2, CLIC1P1, RP11-883G10.1, RP11-1036F1.1, ZNF195, RP11-56B16.2, PRMT8, ZP2, ANKFN1, ZNF214, RP11-1035H13.3, CTD-2270N23.1, RP11-449L13.2, SLC25A5P4, RP11-333A23.1, RP11-507E23.1, AC105402.2, HSP90AA5P, RPL13AP17, SORCS3, RBM8A, CTD-3145H4.1, LYPLA1P3, RP11-136I13.1,
BCAP31P1, ATP5MC2P1, VPS35P1, RP11-573G6.2, AC104651.2, RP11-379B18.1, RP11-220D10.1, RPS7P15, ST13P10, FDPSP8, SYT10, SPINK5, POU5F1P5, ALDOAP1, TRMT61B, HNRNPKP2, TMPRSS15, RPL26P37, TPT1P14, WSCD2, AC096664.1, RPS3AP39, ACSBG2, RP11-1021N1.1, DADB-127H9.10
